Organism: Homo sapiens
Source: miEAA, miRTarBase mature

microRNAs (2):
hsa-miR-214-3p hsa-miR-23a-3p

microRNA set: POU4F2
